Organism: Bos taurus
Source: Gene Ontology annotations
Aspect: molecular function
Evidence codes: IBA biological aspect of ancestor; IEA electronic annotation; IPI physical interaction; ISS sequence or structural similarity

Genes annotated directly (12):
- UNC45B (unc-45 myosin chaperone B): enables, IBA
- PPEF2 (protein phosphatase with EF-hand domain 2): enables, IBA; IEA
- TTC4 (tetratricopeptide repeat domain 4): enables, IEA; IBA
- CYP2E1 (cytochrome P450 family 2 subfamily E member 1): enables, IEA; ISS
- TELO2 (telomere maintenance 2): enables, IBA; IEA
- MSR1 (macrophage scavenger receptor 1): enables, IPI with UniProtKB:P08238 PMID:11785981; IPI with HSP90AA1 PMID:11785981
- PPID (peptidylprolyl isomerase D): enables, ISS; IEA
- PACRG (parkin coregulated): enables, IBA; IEA
- PTGES3 (prostaglandin E synthase 3): enables, IEA; IBA
- HSF1 (heat shock transcription factor 1): enables, ISS
- FKBP6 (FKBP prolyl isomerase family member 6 (inactive)): enables, IEA; ISS; IBA
- STIP1 (stress induced phosphoprotein 1): enables, IBA

Genes annotated directly: enables, IEA (21):
- PTGES3L (prostaglandin E synthase 3 like)
- NOD2 (nucleotide binding oligomerization domain containing 2)
- NR3C1 (nuclear receptor subfamily 3 group C member 1)
- HDAC6 (histone deacetylase 6)
- CDK5 (cyclin dependent kinase 5)
- NUP62 (nucleoporin 62)
- CHORDC1 (cysteine and histidine rich domain containing 1)
- ERN1 (endoplasmic reticulum to nucleus signaling 1)
- CDC37
- SLC12A2 (solute carrier family 12 member 2)
- TSC2 (TSC complex subunit 2)
- AHSA1
- HIF1A (hypoxia inducible factor 1 subunit alpha)
- NPAS2 (neuronal PAS domain protein 2)
- UNC45A (unc-45 myosin chaperone A)
- KSR1 (kinase suppressor of ras 1)
- HDAC8 (histone deacetylase 8)
- KPNB1 (karyopherin subunit beta 1)
- CYP2C87 (cytochrome P450 family 2 subfamily C member 87)
- BMAL1 (basic helix-loop-helix ARNT like 1)
- USP19 (ubiquitin specific peptidase 19)

GO term: Hsp90 protein binding
Binding to Hsp90 proteins, any of a group of heat shock proteins around 90kDa in size.
Identifier: GO:0051879
Synonyms: Hsp90 binding; Hsp90 class protein binding
Parent terms: is a heat shock protein binding
